Organism: Homo sapiens
Source: SMPDB, Enrichment Map gene sets

Genes (30):
GRIN3A, ATP1B4, ATP1A1, GRIN2A, OPRM1, CHRNB2, CACNA2D2, PCSK2, KCNIP2, ATP1A3, CHRNA4, CACNB1, ADRA1A, SCN1B, HTR1A, ATP1B1, SLC6A3, FXYD2, ATP1A2, ATP1B3, CACNA1A, SCN10A, POMC, DRD1, GRIN1,
KCND2, ATP1B2, SLC6A2, ATP1A4, SLC6A4

Pathway: Alvimopan Action Pathway
Identifier: SMP0000685
